Phenotype: Diminished acetyl-CoA C-acyltransferase activity in cultured fibroblasts
Species: Homo sapiens
Database: Human Phenotype Ontology gene annotations
Description: Concentration or activity of acetyl-CoA C-acyltransferase (EC 2.3.1.16) as measured in cultured fibroblasts is below the limits of normal. This enzyme catalyzes the reaction acetyl-CoA + an acyl-CoA = a 3-oxoacyl-CoA + CoA. It is also known as 3-ketoacyl-CoA thiolase and beta-ketothiolase.
Identifier: HP:6001024
Synonyms: Reduced 3-ketoacyl-CoA thiolase activity in cultured fibroblasts
Parent terms: is a Abnormal enzyme activity in cultured fibroblasts

Genes with this phenotype in their diseases (1):
- HADHA (hydroxyacyl-CoA dehydrogenase trifunctional multienzyme complex subunit alpha): mitochondrial trifunctional protein deficiency 1 (OMIM:609015, 1/1)
